microRNA set: GO0005158 insulin receptor binding
Species: Homo sapiens
Database: miEAA, miRWalk GO mature

microRNAs (98):
hsa-miR-33a-5p, hsa-miR-100-5p, hsa-miR-497-5p, hsa-miR-130b-5p, hsa-miR-196a-5p, hsa-let-7b-5p, hsa-miR-362-3p, hsa-miR-760, hsa-miR-181b-5p, hsa-miR-139-5p, hsa-miR-877-5p, hsa-miR-223-3p, hsa-miR-125a-5p, hsa-miR-1226-3p, hsa-miR-21-5p, hsa-miR-1-3p, hsa-miR-181a-5p, hsa-miR-423-5p, hsa-let-7a-5p, hsa-miR-16-5p, hsa-miR-125b-5p, hsa-miR-330-5p, hsa-miR-34a-5p, hsa-miR-101-3p, hsa-miR-128-3p,
hsa-miR-222-3p, hsa-miR-138-5p, hsa-miR-484, hsa-miR-126-3p, hsa-miR-1303, hsa-miR-30b-5p, hsa-miR-7-5p, hsa-miR-376a-3p, hsa-miR-130b-3p, hsa-miR-27a-3p, hsa-miR-122-5p, hsa-miR-96-5p, hsa-miR-17-5p, hsa-miR-29c-3p, hsa-miR-615-3p, hsa-miR-375-3p, hsa-miR-191-5p, hsa-miR-335-5p, hsa-miR-210-3p, hsa-miR-215-5p, hsa-miR-92a-3p, hsa-miR-193b-3p, hsa-miR-429, hsa-miR-331-3p, hsa-miR-374b-5p,
hsa-miR-200c-3p, hsa-miR-93-5p, hsa-miR-185-5p, hsa-miR-30a-5p, hsa-miR-98-5p, hsa-miR-182-5p, hsa-miR-150-5p, hsa-let-7e-5p, hsa-miR-204-5p, hsa-miR-148a-3p, hsa-miR-744-3p, hsa-miR-26b-5p, hsa-miR-200a-3p, hsa-miR-29a-3p, hsa-miR-25-3p, hsa-miR-152-3p, hsa-miR-652-3p, hsa-miR-221-3p, hsa-miR-194-5p, hsa-miR-192-5p, hsa-miR-421, hsa-miR-124-3p, hsa-miR-18a-3p, hsa-miR-383-5p, hsa-miR-132-3p,
hsa-miR-200b-3p, hsa-miR-217-5p, hsa-miR-489-3p, hsa-miR-145-5p, hsa-miR-18a-5p, hsa-miR-615-5p, hsa-miR-141-3p, hsa-miR-218-5p, hsa-let-7d-5p, hsa-miR-24-3p, hsa-miR-23a-3p, hsa-miR-10a-5p, hsa-miR-376c-3p, hsa-miR-92b-3p, hsa-miR-548b-3p, hsa-miR-99a-5p, hsa-miR-744-5p, hsa-miR-133b, hsa-miR-320a-3p, hsa-miR-186-5p, hsa-miR-1914-3p, hsa-miR-29b-3p, hsa-miR-183-5p
